Organism: Sus scrofa
Source: Gene Ontology annotations
Aspect: molecular function
Evidence codes: IBA biological aspect of ancestor; IEA electronic annotation; ISS sequence or structural similarity

Genes annotated directly (3):
- CFTR (CF transmembrane conductance regulator): enables, IEA; ISS
- SLC26A10 (solute carrier family 26 member 10): enables, IBA
- SLC4A11 (solute carrier family 4 member 11): enables, IBA; IEA

Genes annotated directly: enables, IEA (7):
SLC4A1, SLC4A8, SLC26A7, SLC4A3, SLC4A7, SLC4A10, SLC26A3

Further genes annotated to more specific terms (20):
BEST2 BEST4 SLC39A12 SLC4A2 SLC39A10 SLC4A4 SLC26A11 SLC26A9 SLC26A8 SLC39A14 SLC39A5 SLC26A5 SLC4A9 BEST1 SLC26A6 SLC39A4 SLC39A8 SLC26A2 SLC26A4 SLC26A1

GO term: bicarbonate transmembrane transporter activity
Enables the transfer of bicarbonate from one side of a membrane to the other. Bicarbonate is the hydrogencarbonate ion, HCO3-.
Identifier: GO:0015106
Synonyms: hydrogencarbonate transmembrane transporter activity
Parent terms: is a transmembrane transporter activity
Child terms with annotated genes: sulfate:bicarbonate antiporter activity (1); monoatomic cation:bicarbonate symporter activity (11); bicarbonate:monoatomic anion antiporter activity (16); bicarbonate channel activity (3)
